# regulation of axon guidance (GO:1902667)

Organism: Caenorhabditis elegans
Source: WormEnrichr library Coexpression Predicted GO Biological Process 2018
Set type: genes predicted for the term from their co-expression with genes already linked to it

Genes (200):
unc-84, epg-7, tol-1, ceh-6, sma-9, zag-1, chd-3, alg-1, afd-1, dpy-27, slo-1, bug-1, cbp-1, exc-7, unc-6, daf-19, jnk-1, elks-1, dpy-22, sma-1, mab-20, epi-1, cdh-3, R09E10.5, toca-1,
dpy-17, cpna-5, atf-2, nab-1, syd-2, magi-1, snx-27, gbb-1, sax-7, sdc-3, syd-1, syg-2, tbc-11, unc-40, lin-10, ptrn-1, unc-83, rrc-1, daf-1, jph-1, sam-10, ddr-1, ccep-290, tln-1, hlb-1,
lam-2, unc-16, shn-1, lin-17, cfz-2, vab-3, lrch-1, rpm-1, plx-2, lgl-1, F14B4.1, olrn-1, col-99, unc-70, abl-1, sad-1, frm-3, ceh-20, sdn-1, C24A8.6, kpc-1, zoo-1, nhr-25, atg-2, twk-11,
spat-3, vab-10, ldb-1, unc-73, egl-19, daf-3, aat-3, B0198.3, pat-3, egl-30, col-76, ajm-1, cnt-2, egl-10, dgn-1, cam-1, cls-3, jmjd-3.1, dpy-23, vab-1, lrk-1, madd-2, pry-1, tub-2, ten-1,
coh-1, crb-1, let-413, F47G4.4, atgp-1, unc-44, mig-10, jac-1, ttx-1, col-121, sup-37, pha-4, unc-36, unc-53, ced-11, lin-59, zfp-1, cgef-1, apa-2, snf-1, daf-8, unc-51, egl-2, mec-8, aex-3,
sor-1, hda-4, sax-3, let-526, efn-4, ptp-3, unc-79, pros-1, grdn-1, ebax-1, dys-1, clec-78, lrp-2, fmi-1, plx-1, ceh-44, lin-14, pop-1, gei-4, che-2, cdh-4, Y67D8C.9, cfi-1, dep-1, lad-2,
unc-10, hbl-1, hst-3.2, cst-2, kal-1, gap-2, spc-1, zfh-2, set-16, sup-12, syg-1, mig-15, pkn-1, src-1, mapk-15, vav-1, frm-2, nurf-1, myrf-2, slt-1, nsy-1, klc-2, egl-27, unc-2, sea-2,
unc-5, cwn-1, che-3, rhgf-2, gck-4, ogt-1, unc-33, vps-50, lam-1, unc-34, sop-2, sec-16A.2, mig-6, sup-26, dsh-1, dgk-1, hmr-1, ssl-1, gpb-1, egl-46, apl-1, pac-1, dlg-1, gid-2, rbc-1
